Relations of Homo sapiens EXOC6 in MSigDB transcription factor motif sets, through Pathway Commons

EXOC6 has its expression controlled by IRF7; LEF1; LMO2; MEIS1; MYOD1; NF1; POU3F1; REPIN1; STAT1; STAT2; TAL1; TCF3; YY1.